Organism: Rattus norvegicus
Source: Gene Ontology annotations
Aspect: biological process
Evidence codes: IEA electronic annotation; IMP mutant phenotype; ISO sequence orthology

Genes annotated directly (2):
- Jak1 (Janus kinase 1): involved in, IEA; ISO
- Ank3 (ankyrin 3): involved in, IMP PMID:21617128

Genes annotated directly: involved in, ISO (5):
- Ccl5 (C-C motif chemokine ligand 5)
- Ctnnb1 (catenin beta 1)
- Plaur (plasminogen activator, urokinase receptor)
- Plpp3 (phospholipid phosphatase 3)
- Tnfsf11 (TNF superfamily member 11)

Further genes annotated to more specific terms (12):
Ctsg, Emilin2, F11r, Htr2a, Il6, Il6r, Jak2, Lgals1, Mfsd2b, Mmrn1, Pdpn, Vwf

GO term: positive regulation of homotypic cell-cell adhesion
Any process that activates or increases the frequency, rate, or extent of homotypic cell-cell adhesion.
Identifier: GO:0034112
Parent terms: is a positive regulation of cell-cell adhesion; is a regulation of homotypic cell-cell adhesion
Regulates: positively regulates homotypic cell-cell adhesion
Child terms with annotated genes: positive regulation of erythrocyte aggregation (1); positive regulation of platelet aggregation (11)
